Organism: Homo sapiens
Source: Probes & Drugs

Targets (3):
- AGT (angiotensinogen): biochemical pActivity 7.75
- AGTR1 (angiotensin II receptor type 1): biochemical pActivity 8.22
- AGTR2 (angiotensin II receptor type 2): biochemical pActivity 8.01

Compound: CL-329167
